modulation by host of viral genome replication (GO:0044827)
Homo sapiens, miEAA, GO Annotations indirect mature

microRNAs (108):
- hsa-let-7b-5p
- hsa-miR-103a-3p
- hsa-miR-107
- hsa-miR-1208
- hsa-miR-136-5p
- hsa-miR-146a-5p
- hsa-miR-149-5p
- hsa-miR-155-5p
- hsa-miR-15a-5p
- hsa-miR-15b-5p
- hsa-miR-16-2-3p
- hsa-miR-16-5p
- hsa-miR-17-5p
- hsa-miR-192-5p
- hsa-miR-193b-3p
- hsa-miR-195-5p
- hsa-miR-215-5p
- hsa-miR-219a-2-3p
- hsa-miR-219b-3p
- hsa-miR-219b-5p
- hsa-miR-2276-5p
- hsa-miR-25-3p
- hsa-miR-26a-5p
- hsa-miR-26b-5p
- hsa-miR-297
- hsa-miR-301a-3p
- hsa-miR-302c-5p
- hsa-miR-3065-3p
- hsa-miR-3074-5p
- hsa-miR-3143
- hsa-miR-3146
- hsa-miR-3149
- hsa-miR-3151-3p
- hsa-miR-3192-3p
- hsa-miR-32-5p
- hsa-miR-34a-5p
- hsa-miR-363-3p
- hsa-miR-365a-3p
- hsa-miR-365b-3p
- hsa-miR-367-3p
- hsa-miR-370-3p
- hsa-miR-383-3p
- hsa-miR-3934-3p
- hsa-miR-424-5p
- hsa-miR-4274
- hsa-miR-4299
- hsa-miR-4300
- hsa-miR-4310
- hsa-miR-4426
- hsa-miR-4427
- hsa-miR-4453
- hsa-miR-4456
- hsa-miR-4477b
- hsa-miR-4499
- hsa-miR-4538
- hsa-miR-4647
- hsa-miR-4662b
- hsa-miR-4668-3p
- hsa-miR-4678
- hsa-miR-4680-3p
- hsa-miR-4696
- hsa-miR-4759
- hsa-miR-4803
- hsa-miR-484
- hsa-miR-497-5p
- hsa-miR-502-5p
- hsa-miR-503-5p
- hsa-miR-505-3p
- hsa-miR-505-5p
- hsa-miR-548ag
- hsa-miR-548ai
- hsa-miR-548ba
- hsa-miR-548c-3p
- hsa-miR-548l
- hsa-miR-548q
- hsa-miR-548u
- hsa-miR-5591-5p
- hsa-miR-5681b
- hsa-miR-570-5p
- hsa-miR-589-3p
- hsa-miR-6081
- hsa-miR-6090
- hsa-miR-6516-3p
- hsa-miR-654-3p
- hsa-miR-6726-5p
- hsa-miR-675-3p
- hsa-miR-6764-3p
- hsa-miR-6816-3p
- hsa-miR-6824-3p
- hsa-miR-6827-5p
- hsa-miR-6834-3p
- hsa-miR-6838-5p
- hsa-miR-6871-5p
- hsa-miR-6893-3p
- hsa-miR-7157-5p
- hsa-miR-7161-5p
- hsa-miR-767-3p
- hsa-miR-7978
- hsa-miR-8078
- hsa-miR-8080
- hsa-miR-877-3p
- hsa-miR-877-5p
- hsa-miR-920
- hsa-miR-92a-3p
- hsa-miR-92b-3p
- hsa-miR-93-3p
- hsa-miR-942-5p
- hsa-miR-96-3p
